Lentigo
Rattus norvegicus, Rat Genome Database disease ontology annotations

Small circumscribed melanoses resembling, but differing histologically from, freckles. The concept includes senile lentigo ('liver spots') and nevoid lentigo (nevus spilus, lentigo simplex) and may also occur in association with multiple congenital defects or congenital syndromes (e.g., Peutz-Jeghers syndrome).

Identifier: DOID:9000319
Synonyms: Lentigines; Lentiginoses; Lentiginosis; Lentigos
Parent terms: is a Melanosis
Child terms with annotated genes: Noonan syndrome with multiple lentigines (6); Peutz-Jeghers syndrome (2)
Evidence codes: ISO sequence orthology

Genes annotated directly (1):
- Hgf (hepatocyte growth factor): ISO PMID:20662835

Further genes annotated to more specific terms (8):
Braf Defa5 Epha2 Map2k2 Pten Ptpn11 Raf1 Stk11
